Organism: Homo sapiens
Source: DSigDB
Evidence: PubChem bioassay activity

Targets (2):
- TDP1 (tyrosyl-DNA phosphodiesterase 1): Potency 6.5131 uM
- PPARG (peroxisome proliferator activated receptor gamma)

Compound: Cobamamide
